regulation of filopodium assembly
Homo sapiens, Harmonizome dataset GO Biological Process Annotations 2025

Any process that modulates the frequency, rate or extent of the assembly of a filopodium, a thin, stiff protrusion extended by the leading edge of a motile cell such as a crawling fibroblast or amoeba, or an axonal growth cone. (Gene Ontology, GO_0051489)

Link: http://amigo.geneontology.org/amigo/term/GO:0051489
Set type: biological process
Association: gene-biological process associations from curated gene annotations
Measurement: association by literature curation

Genes (41):
ABITRAM, AGRN, ARAP1, ARF6, ARHGAP44, CCL21, CCR7, CDC42, DAAM2, DMTN, DOCK11, DPYSL3, FMR1, FNBP1L, FSCN1, GAP43, GPM6A, MIEN1, MYO10, MYO3A, MYO3B, NEURL1, NLGN1, NRP1, NRXN1,
PALM, PIK3R1, PLPPR5, PPP1R16B, PRKCD, RAB17, RAB5A, RALA, RHOQ, RIPOR2, SRGAP2C, TENM1, TENM2, TGFB3, TRPM2, WASL
